Organism: Homo sapiens
Source: ChEA3 tissue library, lung
Content: genes co-expressed with the factor in samples of this tissue

Co-expressed genes (300):
RP11-529J17.3, RPS28, CAPN12, MMACHC, RP11-356M20.2, BRD4, LSMEM2, CASKIN1, CTDP1, EIF5AL1, IL18BP, UBE2V1P4, COXFA4L3, RPL27A, HMGN1P38, MIDN, GCC1, CBARP, MARK2, RP11-542C16.2, PTCD1, RAC1, HYPK, RNF10, ANKRD9,
GATC, IER5, LDLRAD2, RP11-536P16.2, ATP6V0C, CFTRP2, TBC1D22A, RPL23AP31, ATP5MG, PIM3, NACA4P, CEBPB, ABHD17A, IRF2BPL, RP11-397E7.2, UBALD2, EGFL8, EIF3J, RP11-134F2.7, EFHD2, RPL30P10, C6orf132, SPOUT1, MAP2K3, ELL,
WIPI2, RNF126, CETN3, RNF187, RNPEPL1, WHAMM, NFIC, CRTC1, OR4C48P, GS1-393G12.13, ZNRF1, CTU1, RP11-24C14.1, GID8, KHSRP, EHD1, BCL9L, MAP2K2, DNLZ, CMTM7, MNT, TGFB1, GPR37L1, UBE2J2, JUND,
NRARP, MFAP1, NOX1, FOXJ2, SERINC4, MGAT1, HES1, WIZ, C15orf61, KLHL21, OR4S1, CDSN, RPLP1, CRYGA, PNPLA2, PRICKLE4, P2RX5-TAX1BP3, RELB, KIAA2013, STK11, CKAP4, ALKBH4, UBE2I, ARPC5L, POLR2E,
LRRC47, PITX1, NFKBIB, UBE2R2, RELA, RP11-583F24.4, GNAI2, FAM43A, KB-1027C11.4, RP11-574K11.31, RP11-367E12.4, ELAVL1, FCF1P6, TICAM1, RFX1, TMEM79, IRS2, CHMP4B, FBXO46, NCOR2, CSNK1G2, HMGB2P1, RP11-72M10.2, AC069157.1, SUFU,
ZFPM1, METRNL, ZNF579, SIK3, ZDHHC8, ATP6V1C2, GNG5P1, LITAF, RP11-737F10.1, WBP1LP3, RP11-17E15.1, FBXL18, BRICD5, AC087651.2, SLC15A4, TMEM184B, MAP2K7, RPS14P4, PHLDA3, TMEM127, CTD-2579N5.4, RP11-380N8.6, F8A1, AP000457.2, SETD1A,
APC2, RP11-564H18.1, MAP1S, RP11-863N1.4, RP11-485B17.12, TSPY21P, CCDC107, USP9YP24, USP9YP17, RP11-441G8.1, RP11-733D4.2, AC005042.1, AC006499.9, AC008622.1, AC008641.1, AC011380.1, AC012363.1, AC015818.6, AC016734.1, AC018902.1, AC022210.1, AC026449.1, AC055866.1, AC063956.1, AC063956.2,
AC069499.1, AC073130.2, AC104581.1, AC105009.1, AL049872.1, AL135842.1, AL138751.1, AL158839.1, AL356135.1, AP001888.1, CH17-184J24.2, CH17-184J24.3, CH17-184J24.4, CH17-220P3.1, CH17-220P3.2, CH17-220P3.3, CR759815.1, CR847794.1, GU182354.3, GU182354.5, GU182358.3, IGHD1-1, IGHD1-14, IGHD1-20, IGHD1-26,
IGHD1-7, IGHD1OR15-1A, IGHD1OR15-1B, IGHD2-21, IGHD4-11, IGHD4-17, IGHD4-23, IGHD4-4, IGHD4OR15-4A, IGHD4OR15-4B, IGHD5-12, IGHD5-18, IGHD5-24, IGHD5-5, IGHD5OR15-5A, IGHD5OR15-5B, IGHD6-13, IGHD6-19, IGHD6-25, IGHD6-6, IGHD7-27, IGHVIII-22-2, NMTRS-TGA3-1, RP1-66C13.2, RP11-1437A8.2,
RP11-145M9.2, RP11-147B8.3, RP11-157B13.10, RP11-23E10.5, RP11-324E6.8, RP11-453N3.7, RP11-467N20.8, RP11-468N14.8, RP6-166C19.17, RP6-166C19.18, RP6-166C19.20, RP6-166C19.23, TRBD1, TRDD1, TRDD2, TRDD3, TRIM60P10Y, WI2-1043J20.1, CH17-184J24.5, IGHD2OR15-2A, IGHD2OR15-2B, RP11-483E23.10, RP11-483E23.12, RP11-536P16.11, RP11-586K12.5,
TSPY16P, RP11-586K12.7, IGLVI-42, RP11-160K17.1, CTD-3216D2.4, PHF1, RP5-1114G22.1, IGLV3-31, RP11-32B5.4, GU182339.6, RP11-24P24.1, RP5-1014O16.9, RP11-1236K1.11, RHOG, USP42, RP3-491M17.1, RP11-213N20.1, RP11-1437A8.7, RP11-23E10.7, RP1-37N7.7, AC010086.5, IGLVVII-41-1, AC126407.1, RP11-373F14.1, RPS27P27,
RP4-655C5.7, RP11-395E19.5, MTFP1, CT476828.1, CT476828.10, CT476828.12, CT476828.13, CT476828.14, CT476828.16, CT476828.17, CT476828.18, CT476828.19, CT476828.2, CT476828.23, CT476828.24, CT476828.25, CT476828.3, CT476828.4, CT476828.6, CT476828.9, RP11-373F14.2, RP11-432M8.7, RP11-435I10.6, AL162426.1, KRTAP9-10P

Transcription factor: ZBTB7A (zinc finger and BTB domain containing 7A)
